Organism: Mus musculus
Source: miEAA, NPInter mature

microRNAs (2):
mmu-miR-296-3p, mmu-miR-681

microRNA set: Nsun5
